Organism: Homo sapiens
Source: Enrichr library Reactome 2022
Set type: genes taking part in a curated pathway
Resource: https://reactome.org/download-data

Genes (16):
KL, FGF17, FGF6, FGF22, FGF9, FGF4, FGF23, FGF3, FGFR1, FGF13, FGF8, PLCG1, FGF5, FGF20, FGF10, FGF1

Gene list: Phospholipase C-mediated Cascade: FGFR1 R-HSA-5654219
